GO0070389 chaperone cofactor dependent protein refolding
Homo sapiens, miEAA, miRWalk GO mature

microRNAs (13):
hsa-miR-744-5p hsa-miR-1-3p hsa-miR-182-5p hsa-miR-10a-5p hsa-miR-155-5p hsa-miR-181a-5p hsa-miR-877-3p hsa-miR-122-5p hsa-miR-30a-5p hsa-let-7b-5p hsa-miR-186-5p hsa-miR-16-5p hsa-miR-183-5p
